Zyg11b
Mus musculus, miEAA, miRTarBase mature

microRNAs (30):
mmu-miR-129-5p, mmu-miR-34b-5p, mmu-miR-335-3p, mmu-miR-1896, mmu-miR-3085-3p, mmu-miR-181a-5p, mmu-miR-339-5p, mmu-miR-15a-5p, mmu-miR-149-5p, mmu-miR-329-3p, mmu-miR-674-5p, mmu-miR-3470b, mmu-miR-717, mmu-miR-3064-5p, mmu-miR-10b-5p, mmu-miR-143-3p, mmu-miR-3473d, mmu-miR-1929-5p, mmu-miR-132-3p, mmu-miR-1197-3p, mmu-miR-362-3p, mmu-miR-3473c, mmu-miR-3097-3p, mmu-miR-3087-3p, mmu-miR-201-5p,
mmu-miR-7b-5p, mmu-miR-1969, mmu-miR-212-3p, mmu-miR-10a-5p, mmu-miR-684
